# negative regulation of proteasomal ubiquitin-dependent protein catabolic process

Organism: Xenopus tropicalis
Source: Gene Ontology annotations
Aspect: biological process
Evidence codes: IBA biological aspect of ancestor; ISS sequence or structural similarity

Any process that stops, prevents, or reduces the frequency, rate or extent of the breakdown of a protein or peptide by hydrolysis of its peptide bonds, initiated by the covalent attachment of ubiquitin, and mediated by the proteasome.

Genes annotated directly (4):
- n4bp1 (nedd4 binding protein 1): acts upstream of or within, ISS | involved in, IBA
- ubxn1 (UBX domain protein 1): involved in, IBA
- klhl40 (kelch like family member 40): involved in, IBA
- fhit (fragile histidine triad): involved in, IBA

Further genes annotated to more specific terms (1):
styx

Identifier: GO:0032435
Synonyms: down regulation of proteasomal ubiquitin-dependent protein catabolic process; down-regulation of proteasomal ubiquitin-dependent protein catabolic process; downregulation of proteasomal ubiquitin-dependent protein catabolic process
Parent terms: is a regulation of proteasomal ubiquitin-dependent protein catabolic process; is a negative regulation of proteasomal protein catabolic process; is a negative regulation of ubiquitin-dependent protein catabolic process
Regulates: negatively regulates proteasome-mediated ubiquitin-dependent protein catabolic process
Child terms with annotated genes: negative regulation of SCF-dependent proteasomal ubiquitin-dependent catabolic process (1)
